Organism: Homo sapiens
Source: miEAA, miRTarBase mature

microRNAs (10):
- hsa-miR-4260
- hsa-miR-17-3p
- hsa-miR-98-5p
- hsa-miR-148a-3p
- hsa-miR-335-5p
- hsa-miR-545-5p
- hsa-miR-4450
- hsa-miR-376c-3p
- hsa-miR-5572
- hsa-miR-6740-5p

microRNA set: WNT10B
